microRNA set: neural crest cell fate specification (GO:0014036)
Species: Homo sapiens
Database: miEAA, GO Annotations indirect mature

microRNAs (37):
- hsa-miR-124-3p
- hsa-miR-1247-5p
- hsa-miR-206
- hsa-miR-3714
- hsa-miR-335-5p
- hsa-miR-6792-3p
- hsa-miR-519e-5p
- hsa-miR-4691-5p
- hsa-miR-3910
- hsa-miR-548o-3p
- hsa-let-7b-5p
- hsa-miR-136-5p
- hsa-miR-105-5p
- hsa-miR-101-5p
- hsa-miR-1323
- hsa-miR-101-3p
- hsa-miR-138-5p
- hsa-miR-5691
- hsa-miR-329-3p
- hsa-miR-375-3p
- hsa-miR-506-3p
- hsa-miR-6884-3p
- hsa-miR-5196-3p
- hsa-miR-140-5p
- hsa-miR-592
- hsa-miR-6805-3p
- hsa-miR-524-5p
- hsa-miR-4793-5p
- hsa-miR-1-3p
- hsa-miR-3194-3p
- hsa-miR-199a-5p
- hsa-miR-338-5p
- hsa-miR-8485
- hsa-miR-515-5p
- hsa-miR-495-3p
- hsa-miR-145-5p
- hsa-miR-362-3p
